# RGPD4

Organism: Homo sapiens
Source: Harmonizome dataset Pathway Commons Protein-Protein Interactions
Set type: interacting protein
Association: protein-protein associations from low-throughput or high-throughput protein-protein interaction data
Measurement: association by data aggregation

RANBP2-like and GRIP domain containing 4.  (NCBI Entrez Gene Database, 285190)

Genes (54):
ACSL4, ANKRD28, ANKRD44, ANKRD52, BECN1, BICD1, BICD2, BORA, BRCC3, BTN1A1, CALM1, CDC42EP1, CDK1, CEP97, CLPB, DCTPP1, DFFA, EDARADD, EIF3G, FABP3, GTF3C3, GYG1, GYS1, HECTD1, IQGAP2,
KIF5B, LGR4, LPL, NUP160, OSBPL6, PASK, PIK3C3, PIK3R4, PLK1, PPP2R2D, PPP6R2, PTHLH, PTPRA, RUBCN, RUBCNL, SLX4IP, SPAG9, SPTLC1, SRPX, SUMO1, TGFBRAP1, TMF1, TOP2B, UBC, UVRAG,
VPS18, VPS33A, WDCP, WDR6

Link: http://www.ncbi.nlm.nih.gov/gene/285190
